# Eczema

Organism: Mus musculus
Source: Rat Genome Database disease ontology annotations
Evidence codes: EXP inferred from experiment; IMP mutant phenotype; ISO sequence orthology

A pruritic papulovesicular dermatitis occurring as a reaction to many endogenous and exogenous agents (Dorland, 27th ed).

Genes annotated directly (18):
- Il18 (interleukin 18): ISO PMID:15806006
- Chd8 (chromodomain helicase DNA binding protein 8): ISO from ClinVar PMID:22495309
- Cd14 (CD14 antigen): ISO from CTD PMID:19759553
- Il4ra (interleukin 4 receptor, alpha): EXP from CTD PMID:19759553 | susceptibility, ISO PMID:20002627
- Coasy (Coenzyme A synthase): ISO from ClinVar PMID:25741868
- Ppp2r5d (protein phosphatase 2, regulatory subunit B', delta): ISO from ClinVar PMID:25741868
- Havcr2 (hepatitis A virus cellular receptor 2): ISO PMID:16159638
- Flg (filaggrin): ISO from CTD PMID:17417636
- Ifngr1 (interferon gamma receptor 1): IMP PMID:21458658 | resistance, ISO PMID:21458658
- Cd80 (CD80 antigen): ISO PMID:22192168
- Stxbp1 (syntaxin binding protein 1): ISO from ClinVar PMID:24781210
- Pcdh1 (protocadherin 1): ISO PMID:21929597
- Spink5 (serine peptidase inhibitor, Kazal type 5): ISO PMID:20085599
- Scn2a (sodium channel, voltage-gated, type II, alpha): ISO from ClinVar PMID:23020937
- Plau (plasminogen activator, urokinase): ISO PMID:19416247
- Stat4 (signal transducer and activator of transcription 4): ISO PMID:22192168
- Il13 (interleukin 13): ISO PMID:23815671
- Dock8 (dedicator of cytokinesis 8): ISO PMID:22534316

Genes annotated directly: ISO from ClinVar (7):
- Kcnd3 (potassium voltage-gated channel, Shal-related family, member 3)
- Phip (pleckstrin homology domain interacting protein)
- Setbp1 (SET binding protein 1)
- Csnk2a1 (casein kinase 2, alpha 1 polypeptide)
- Cacna1d (calcium channel, voltage-dependent, L type, alpha 1D subunit)
- Srrm2 (serine/arginine repetitive matrix 2)
- Sptbn4 (spectrin beta, non-erythrocytic 4)

Shown not to apply (1):
- Il13 : no association, ISO PMID:18410415

Identifier: DOID:9007356
Synonyms: Eczemas; Eczematous Dermatitides; Eczematous Dermatitis
Parent terms: is a contact dermatitis
